Set: DDX59-AS1
Species: Homo sapiens
Database: Enrichr library lncHUB lncRNA Co-Expression
Set type: genes whose expression correlates most with the named gene across public RNA-seq samples
Resource: https://amp.pharm.mssm.edu/lnchub/

Genes (100):
- ABHD8 (abhydrolase domain containing 8)
- ACYP2 (acylphosphatase 2)
- AGBL5 (AGBL carboxypeptidase 5)
- AMN1 (antagonist of mitotic exit network 1 homolog)
- ANKRD13C-DT (ANKRD13C divergent transcript)
- ANKRD6 (ankyrin repeat domain 6)
- ARL8A (ARF like GTPase 8A)
- ARMC12 (armadillo repeat containing 12)
- ATPAF1 (ATP synthase mitochondrial F1 complex assembly factor 1)
- BANF1 (barrier to autointegration nuclear assembly factor 1)
- BOLA1 (bolA family member 1)
- BRD3OS (BRD3 opposite strand)
- C1orf122 (chromosome 1 open reading frame 122)
- C2orf76 (chromosome 2 open reading frame 76)
- C6orf52 (chromosome 6 open reading frame 52)
- CAMTA1 (calmodulin binding transcription activator 1)
- CBY3 (chibby family member 3)
- CDKL3 (cyclin dependent kinase like 3)
- COA5 (cytochrome c oxidase assembly factor 5)
- CSTPP1 (centriolar satellite-associated tubulin polyglutamylase complex regulator 1)
- CTXN1 (cortexin 1)
- DCAKD (dephospho-CoA kinase domain containing)
- DOK5 (docking protein 5)
- DXO (decapping exoribonuclease)
- ERI3 (ERI1 exoribonuclease family member 3)
- ETFBKMT (electron transfer flavoprotein subunit beta lysine methyltransferase)
- FAM181A (family with sequence similarity 181 member A)
- FAM90A1 (family with sequence similarity 90 member A1)
- FJX1 (four-jointed box kinase 1)
- FOLR1 (folate receptor alpha)
- FUZ (fuzzy planar cell polarity protein)
- FZD3 (frizzled class receptor 3)
- GET3 (guided entry of tail-anchored proteins factor 3, ATPase)
- GLI4 (GLI family zinc finger 4)
- GPR39 (G protein-coupled receptor 39)
- HEY2 (hes related family bHLH transcription factor with YRPW motif 2)
- HIGD2A (HIG1 hypoxia inducible domain family member 2A)
- HOXD3 (homeobox D3)
- HOXD4 (homeobox D4)
- HSD11B1L (hydroxysteroid 11-beta dehydrogenase 1 like)
- IQCK (IQ motif containing K)
- KCNK15 (potassium two pore domain channel subfamily K member 15)
- KHDC1 (KH domain containing 1)
- KLHDC9 (kelch domain containing 9)
- LTC4S (leukotriene C4 synthase)
- LYPD1 (LY6/PLAUR domain containing 1)
- MAPK8IP1 (mitogen-activated protein kinase 8 interacting protein 1)
- METRN (meteorin, glial cell differentiation regulator)
- MOSPD3 (motile sperm domain containing 3)
- MRPS21 (mitochondrial ribosomal protein S21)
- NDUFA7 (NADH:ubiquinone oxidoreductase subunit A7)
- NRSN2 (neurensin 2)
- NXNL2 (nucleoredoxin like 2)
- OR52E2 (olfactory receptor family 52 subfamily E member 2)
- PEA15 (proliferation and apoptosis adaptor protein 15)
- PGLS (6-phosphogluconolactonase)
- POLR2J (RNA polymerase II subunit J)
- PRAF2 (PRA1 domain family member 2)
- PSAT1 (phosphoserine aminotransferase 1)
- RHEB (Ras homolog, mTORC1 binding)
- RNF208 (ring finger protein 208)
- RNF5 (ring finger protein 5)
- RSPO1 (R-spondin 1)
- SAMD1 (sterile alpha motif domain containing 1)
- SMARCD3 (SWI/SNF related BAF chromatin remodeling complex subunit D3)
- SNAPIN (SNAP associated protein)
- SOX12 (SRY-box transcription factor 12)
- SPACDR (sperm acrosome developmental regulator)
- SPON1 (spondin 1)
- SRGAP3 (SLIT-ROBO Rho GTPase activating protein 3)
- STMP1 (short transmembrane mitochondrial protein 1)
- SYNDIG1 (synapse differentiation inducing 1)
- TCEA2 (transcription elongation factor A2)
- THAP10 (THAP domain containing 10)
- THAP8 (THAP domain containing 8)
- TIGD5 (tigger transposable element derived 5)
- TMA7 (translation machinery associated 7 homolog)
- TRIR (telomerase RNA component interacting RNase)
- TSC22D4 (TSC22 domain family member 4)
- UBE2D4 (ubiquitin conjugating enzyme E2 D4)
- UBE2E2 (ubiquitin conjugating enzyme E2 E2)
- USE1 (unconventional SNARE in the ER 1)
- USP21 (ubiquitin specific peptidase 21)
- VCF2 (VCP nuclear cofactor family member 2)
- VPS37D (VPS37D subunit of ESCRT-I)
- VPS72 (vacuolar protein sorting 72 homolog)
- WT1 (WT1 transcription factor)
- YPEL3 (yippee like 3)
- ZBED11 (zinc finger BED-type containing 11)
- ZNF358 (zinc finger protein 358)
- ZNF414 (zinc finger protein 414)
- ZNF425 (zinc finger protein 425)
- ZNF467 (zinc finger protein 467)
- ZNF503 (zinc finger protein 503)
- ZNF580 (zinc finger protein 580)
- ZNF835 (zinc finger protein 835)
- ZNF843 (zinc finger protein 843)
- ZNF853 (zinc finger protein 853)
- ZNF862 (zinc finger protein 862)
- ZSCAN1 (zinc finger and SCAN domain containing 1)
